Organism: Mus musculus
Source: singleCellBase
Tissue: Placentas

Markers, PMID 30402542 (5):
PAGE4, Peg10, Mki67, Parp2, Parp1

Cell type: Villous cytotrophoblasts cells, Placentas
Papers: A single-cell survey of the Human first-trimester placenta and decidua
